Organism: Homo sapiens
Source: MSigDB 2026.2.Hs, GO biological process

Members (138):
SDCBP, UNC5CL, MECOM, PYCARD, NPPA, MDFIC, GADD45A, DUSP22, TLR9, RIPK1, NOD2, CCDC88C, MBIP, ITCH, COPS5, XIAP, ULK4, EPHA4, SIRPA, MDFIC2, FGF19, WNT16, NCOR1, DVL3, EDN1,
MAPK8IP3, HIPK3, PRKN, MFHAS1, SLAMF1, ERN1, SEMA3A, SH3RF3, GPS2, MAPKBP1, SH3RF1, AGER, TLR3, DNAJA1, TRIB1, CRACR2A, TNFRSF11A, PRMT1, TRAF4, TRAF2, NAIP, DVL2, GADD45B, CCL21, IL1B,
MTURN, PTPN22, SERPINF2, CYLD, TNF, RNF13, CD27, GSTP1, PJA2, MAP3K5, ERBB2, PTPN1, MAP3K10, GRIK2, FZD7, ZMYND11, MYOC, PLCB1, MAP4K2, FKTN, HDAC3, DUSP10, MIR92A1, EPHB1, ZNF675,
HRAS, IGF1R, MAPK8IP1, ERBB3, FCGR2B, TNIK, CCN2, RGS2, AIDA, HMGB1, DKK1, TRPV4, MARVELD3, EDAR, WNT5A, DACT1, TAOK3, F2RL1, CRK, TPD52L1, GADD45G, EDA2R, AMBP, MAP4K4, MDFI,
RASSF2, TAOK1, TIRAP, HIPK2, BIRC7, APP, TAOK2, FLT4, DUSP19, KLHL31, TRAF6, ZNF622, PINK1, RAP2A, PHLPP1, SH3RF2, MINK1, AXIN1, NRK, ERN2, WNT7A, DAB2IP, MEN1, PER1, CCL19,
CARD9, DUSP3, WNT7B, MAPK8IP2, NR2C2, FZD10, TNFRSF19, LTBR, MAP3K11, PDCD4, CCR7, PTK2B, BIRC8

Set: GOBP_REGULATION_OF_JNK_CASCADE
regulation of JNK cascade
Exact source: GO:0046328
